Organism: Mus musculus
Source: Enrichr library MGI Mammalian Phenotype Level 4 2024
Set type: genes associated with a phenotype
Resource: http://www.informatics.jax.org/

Genes (11):
- Chchd10 (coiled-coil-helix-coiled-coil-helix domain containing 10)
- Trp53inp1 (transformation related protein 53 inducible nuclear protein 1)
- Fxn (frataxin)
- Bud23 (BUD23, rRNA methyltransferase and ribosome maturation factor)
- Npl (N-acetylneuraminate pyruvate lyase)
- Esrrg (estrogen-related receptor gamma)
- THUMPD3-AS1
- Cryba1 (crystallin, beta A1)
- Opa1 (OPA1, mitochondrial dynamin like GTPase)
- Klhl31 (kelch-like 31)
- Rangrf (RAN guanine nucleotide release factor)

Set: Increased Mitochondrial Number MP:0011628
